microRNA set: growth hormone receptor signaling pathway via JAK-STAT (GO:0060397)
Species: Mus musculus
Database: miEAA, GO Annotations indirect mature

microRNAs (15):
mmu-let-7b-5p, mmu-miR-106a-5p, mmu-miR-106b-5p, mmu-miR-124-3p, mmu-miR-125a-5p, mmu-miR-125b-5p, mmu-miR-135a-2-3p, mmu-miR-17-5p, mmu-miR-181a-5p, mmu-miR-20a-5p, mmu-miR-223-3p, mmu-miR-23a-3p, mmu-miR-375-3p, mmu-miR-376b-3p, mmu-miR-93-5p
